Organism: Homo sapiens
Source: Harmonizome dataset HMDB Metabolites of Enzymes
Set type: metabolite
Association: protein-metabolite associations by manual literature curation
Measurement: association by literature curation

Genes (34):
- APOA4 (apolipoprotein A4)
- CEL (carboxyl ester lipase)
- MOGAT1 (monoacylglycerol O-acyltransferase 1)
- MGLL (monoglyceride lipase)
- LIPF (lipase F, gastric type)
- MOGAT2 (monoacylglycerol O-acyltransferase 2)
- PNPLA3 (patatin like domain 3, 1-acylglycerol-3-phosphate O-acyltransferase)
- APOA1 (apolipoprotein A1)
- PNLIPRP2 (pancreatic lipase related protein 2 (gene/pseudogene))
- APOC3 (apolipoprotein C3)
- MTTP (microsomal triglyceride transfer protein)
- LIPC (lipase C, hepatic type)
- APOE (apolipoprotein E)
- DGAT1 (diacylglycerol O-acyltransferase 1)
- LPL (lipoprotein lipase)
- PNLIPRP1 (pancreatic lipase related protein 1)
- PNPLA4 (patatin like domain 4, phospholipase and triacylglycerol lipase)
- PNLIP (pancreatic lipase)
- MOGAT3 (monoacylglycerol O-acyltransferase 3)
- LIPG (lipase G, endothelial type)
- CES1 (carboxylesterase 1)
- LIPE (lipase E, hormone sensitive type)
- DGAT2 (diacylglycerol O-acyltransferase 2)
- P4HB (prolyl 4-hydroxylase subunit beta)
- CPT2 (carnitine palmitoyltransferase 2)
- LIPA (lipase A, lysosomal acid type)
- CD36 (CD36 molecule (CD36 blood group))
- PLB1 (phospholipase B1)
- APOA5 (apolipoprotein A5)
- CETP (cholesteryl ester transfer protein)
- CPT1A (carnitine palmitoyltransferase 1A)
- SLC27A1 (solute carrier family 27 member 1)
- APOB (apolipoprotein B)
- CPT1B (carnitine palmitoyltransferase 1B)

Gene set: TG(20:0/22:4(7Z,10Z,13Z,16Z)/20:2n6)
Link: http://www.hmdb.ca/metabolites/HMDB46036
